Organism: Arabidopsis thaliana
Source: Gene Ontology annotations
Aspect: biological process
Evidence codes: IBA biological aspect of ancestor; IEA electronic annotation

Genes annotated directly (1):
- ADSS (adenylosuccinate synthase): involved in, IBA; IEA

GO term: 'de novo' AMP biosynthetic process
The chemical reactions and pathways resulting in the formation of adenosine monophosphate (AMP) from inosine 5'-monophosphate (IMP).
Identifier: GO:0044208
Parent terms: is a AMP biosynthetic process
